Organism: Xenopus laevis
Source: Gene Ontology annotations
Aspect: cellular component
Evidence codes: IEA electronic annotation; ISA sequence alignment; ISO sequence orthology; ISS sequence or structural similarity

Genes annotated directly (4):
- fzd4.S (frizzled class receptor 4 S homeolog): located in, ISO PMID:11044615
- fgf9.S (fibroblast growth factor 9 S homeolog): located in, ISA PMID:16219985
- fkbp1a.L (FKBP prolyl isomerase 1A L homeolog): located in, ISA PMID:11341768
- cd9.S (CD9 protein S homeolog): located in, IEA

Genes annotated directly: located in, ISS (4):
- nsun2.S (NOP2/Sun RNA methyltransferase 2 S homeolog)
- pdcd6ip.L (programmed cell death 6 interacting protein L homeolog)
- rbmx.S (RNA binding motif protein X-linked S homeolog)
- ybx1.L (Y-box binding protein 1 L homeolog)

GO term: extracellular exosome
A vesicle that is released into the extracellular region by fusion of the limiting endosomal membrane of a multivesicular body with the plasma membrane. Extracellular exosomes, also simply called exosomes, have a diameter of about 40-100 nm.
Identifier: GO:0070062
Synonyms: exosome; extracellular vesicular exosome
Parent terms: is a extracellular vesicle
